Set: GOCC_HISTONE_LOCUS_BODY
Species: Homo sapiens
Database: MSigDB 2026.2.Hs, GO cellular component
Description: histone locus body
Exact source: GO:0035363

Members (5):
ICE1 ZC3H8 CRAMP1 ELL ICE2
